Organism: Homo sapiens
Source: Orphanet rare diseases and associated genes

Associated genes (1):
- RAG1 (recombination activating 1): disease-causing germline mutation(s)

Disease: Atypical/leaky severe combined immunodeficiency due to partial RAG defect
Combined immunodeficiency due to partial RAG1 deficiency is a form of combined T and B cell immunodeficiency (CID) characterized by severe and persistent cytomegalovirus (CMV) infection and autoimmune cytopenia.
Identifier: ORPHA:231154
Parent terms: is a Rare immune disease with inflammatory bowel disease; is a Non-severe combined immunodeficiency
